Organism: Xenopus laevis
Source: Gene Ontology annotations
Aspect: biological process
Evidence codes: IEA electronic annotation

Genes annotated directly (2):
- cetp.L (cholesteryl ester transfer protein L homeolog): acts upstream of or within, IEA
- abca5.L (ATP binding cassette subfamily A member 5 L homeolog): acts upstream of or within, IEA

GO term: reverse cholesterol transport
The directed movement of peripheral cell cholesterol, cholest-5-en-3-beta-ol, towards the liver for catabolism.
Identifier: GO:0043691
Parent terms: is a cholesterol transport
